Organism: Mus musculus
Source: miEAA, miRTarBase mature

microRNAs (10):
- mmu-miR-10a-5p
- mmu-miR-10b-5p
- mmu-miR-290a-5p
- mmu-miR-292a-5p
- mmu-miR-3074-1-3p
- mmu-miR-3082-5p
- mmu-miR-339-5p
- mmu-miR-466g
- mmu-miR-665-3p
- mmu-miR-706

microRNA set: 2022-03-02 00:00:00
